Organism: Homo sapiens
Source: miEAA, NPInter mature

microRNAs (10):
- hsa-miR-181b-5p
- hsa-miR-20b-3p
- hsa-miR-298
- hsa-miR-3120-3p
- hsa-miR-412-3p
- hsa-miR-548a-3p
- hsa-miR-548b-3p
- hsa-miR-548f-3p
- hsa-miR-548g-3p
- hsa-miR-548x-3p

microRNA set: TST
